regulation of relaxation of cardiac muscle
Homo sapiens, Gene Ontology annotations

Any process that modulates the frequency, rate or extent of relaxation of cardiac muscle.

Identifier: GO:1901897
Parent terms: is a regulation of relaxation of muscle
Regulates: regulates relaxation of cardiac muscle
Child terms with annotated genes: negative regulation of relaxation of cardiac muscle (2); positive regulation of relaxation of cardiac muscle (2)
Aspect: biological process
Evidence codes: IBA biological aspect of ancestor; IC inferred by curator; IDA direct assay

Genes annotated directly (3):
- AKAP6 (A-kinase anchoring protein 6): involved in, IBA
- CAMK2D (calcium/calmodulin dependent protein kinase II delta): involved in, IDA PMID:23283722
- PLN (phospholamban): involved in, IC PMID:19708671

Further genes annotated to more specific terms (4):
- PDE4D (phosphodiesterase 4D)
- CHGA (chromogranin A)
- PDE4B (phosphodiesterase 4B)
- HRC (histidine rich calcium binding protein)
